GO term: (2S)-2-aminobutanoate:2-oxoglutarate transaminase activity
Species: Mus musculus
Database: Gene Ontology annotations
Description: Catalysis of the reaction: (2S)-2-aminobutanoate + 2-oxoglutarate = 2-oxobutanoate + L-glutamate.
Identifier: GO:0120554
Synonyms: 2-aminobutanoate transaminase activity
Parent terms: is a transaminase activity
Aspect: molecular function
Evidence codes: IEA electronic annotation; ISO sequence orthology; ISS sequence or structural similarity

Genes annotated directly (1):
- Got1 (glutamic-oxaloacetic transaminase 1, soluble): enables, ISS; IEA; ISO
